Organism: Candida dubliniensis CD36
Source: Gene Ontology annotations
Aspect: molecular function
Evidence codes: IEA electronic annotation

Genes annotated directly (1):
- CD36_72670 (uncharacterized protein): enables, IEA

GO term: protein phosphatase activator activity
Binds to and increases the activity of a protein phosphatase.
Identifier: GO:0072542
Parent terms: is a phosphatase activator activity; is a protein phosphatase regulator activity
